GO term: taurine binding
Species: Rattus norvegicus
Database: Gene Ontology annotations
Description: Binding to taurine.
Identifier: GO:0030977
Parent terms: is a alkanesulfonate binding
Aspect: molecular function
Evidence codes: IDA direct assay; ISO sequence orthology; ISS sequence or structural similarity

Genes annotated directly (2):
- Glra1 (glycine receptor, alpha 1): enables, ISO; ISS PMID:2155780
- Slc6a6 (solute carrier family 6 member 6): enables, IDA PMID:1435737
